Organism: Mus musculus
Source: Gene Ontology annotations
Aspect: cellular component
Evidence codes: IBA biological aspect of ancestor; IDA direct assay; IEA electronic annotation

Genes annotated directly (11):
- Traf2 (TNF receptor-associated factor 2): part of, IDA PMID:20614026
- Diablo (diablo, IAP-binding mitochondrial protein): part of, IDA PMID:20614026
- Birc2 (baculoviral IAP repeat-containing 2): part of, IDA PMID:20614026
- Ikbkb (inhibitor of kappaB kinase beta): part of, IDA PMID:20614026; IEA
- Htra2 (HtrA serine peptidase 2): part of, IDA PMID:20614026
- Traf6 (TNF receptor-associated factor 6): part of, IDA PMID:20614026
- Rnf31 (ring finger protein 31): part of, IDA PMID:20614026
- Traf3 (TNF receptor-associated factor 3): part of, IDA PMID:20614026
- Traf5 (TNF receptor-associated factor 5): part of, IDA PMID:20614026
- Cd40: part of, IDA PMID:20614026; IBA
- Chuk (conserved helix-loop-helix ubiquitous kinase): part of, IDA PMID:20614026; IEA

GO term: CD40 receptor complex
A protein complex that contains at least CD40 (a cell surface receptor of the tumour necrosis factor receptor (TNFR) superfamily), and other signaling molecules.
Identifier: GO:0035631
Parent terms: is a plasma membrane signaling receptor complex
